Disease: Trehalase Deficiency
Species: Rattus norvegicus
Database: Rat Genome Database disease ontology annotations
Identifier: DOID:9001289
Synonyms: ALPHA, ALPHA-TREHALASE DEFICIENCY; Trehalose Intolerance; TREH-RELATED CONDITION
Parent terms: is a diarrhea; is a carbohydrate metabolic disorder
Evidence codes: ISO sequence orthology

Genes annotated directly (1):
- Treh (trehalase): ISO from CTD; ISO from OMIM; ISO from ClinVar PMID:25741868
